Organism: Homo sapiens
Source: Harmonizome dataset TISSUES Text-mining Tissue Protein Expression Evidence Scores
Set type: tissue
Association: protein-tissue associations from automated text-mining of biomedical literature
Measurement: association by text-mining

Genes (353):
TLR4, CSF1, MYD88, NFATC1, TLR2, TNF, NLRP3, MRC1, CSF1R, CARD17P, ARG1, NLRC4, CSF2, TLR9, STAT1, NFAT5, CTSK, LRRC3, TNFSF11, TLR3, IRF3, RETNLB, FOS, ABCG1, APOE,
CCL2, AKT1, ACP3, IL6, NOS2, HCK, IRAK4, RIPK2, IL10, TLR6, TLR1, SYK, TRAF6, LENG9, IL1B, JUN, STAT3, ABCA1, DUSP1, CCL3, LAMP1, SNX5, LDLR, IL4, CD86,
IFNA1, AIM2, CXCL2, SLC48A1, CXCL1, TLR7, ZC3H7A, MAPK8, DCSTAMP, RETREG3, SCARB1, RAC3, OSCAR, TSPAN14, RAC1, STAT2, CLEC4E, HMGB1, PILRB, NOD1, TRIM13, MEFV, FEM1A, IFNAR1, IRF8,
GPR85, CD36, CD4, ITGAM, DUSP4, STAP1, LY96, CXCL10, NLRC5, WAS, HSH2D, CYBB, CIITA, IFIT2, DECR1, IL12B, ZFP36L2, NLRP1, SRC, LILRA6, ALPK1, CDC42, P2RX7, CD40, CALCR,
PTGS2, ATP10D, SCARB2, IL3, CH25H, RAC2, TLR5, JAK2, SLC7A2, NOD2, HMOX1, CTSS, IL1A, IRGM, CTSB, PDGFRB, BCKDHA, RNF31, LARP7, MMP9, CASP3, INPP5D, IRF1, STAT6, PTPRD,
PTPN12, PLSCR4, CD302, BTK, DEF6, CARD6, SPI1, CD80, NINJ1, SLA, GAB3, RELA, PTPN11, UNC93B1, TFEC, THOC5, CNPY3, CCL5, ZC3H12A, EBF2, IRAK2, MAVS, FGR, USP18, TREM2,
TAB2, ATG5, CERK, CCL4, PSTPIP2, IFNAR2, CHID1, IFNB1, RGMA, CCL17, CCL24, PLSCR3, HLA-B, PELI1, RIGI, TGFB1, CD93, CBL, SMPD1, PLAU, IFIH1, KCNAB3, LYN, C1QB, FCGR1A,
PLA2G4A, NFKBID, KDM6B, CCR2, CHST7, LGALS3, NFKBIA, MARCHF8, ABCA5, PTPN6, TNFRSF1A, MBNL3, NAB2, CD180, CARD9, CD44, P2RY6, PTGES, MAPK3, PRAMEF10, PKNOX1, FCGR2A, HDAC8, ICAM1, CISH,
ART1, KCNA3, ETS2, HAMP, OAS1, TNFRSF11B, ATP6V0D2, GADD45B, SLC40A1, ALOX15, IL27RA, SERPINB2, CLEC5A, SQLE, MAP1LC3A, DCAF7, SOCS1, ISG15, C1QC, RDH8, OASL, STAT5A, HSPA4L, VAV3, LHCGR,
CCND1, HDAC7, IRAK3, CD68, LCP2, NSDHL, NLRP6, CNN3, IRAK1, GPR84, CDKN2D, DNASE1L1, SNTB1, RGS18, CUL4B, AGER, SQSTM1, PIP5K1C, GBP2, CCL22, INPPL1, CD276, S100A8, HDAC9, SRGAP2,
CXCL5, GAB2, STEAP3, MMP12, MAP2K3, GPSM1, CER1, CLEC4D, RNF19B, ARHGEF2, TNFSF9, SHARPIN, SAMHD1, KCNJ2, IRF5, VAMP3, SLC11A1, IRF7, LAMP2, GNAI3, GBA1, P2RY12, NANP, CXCR2, APOBEC3A,
BBC3, PLA2G1B, IL1R1, LYVE1, IL10RB, PPARG, PLCG2, CREB1, RGCC, IL19, SNX1, TF, IDI1, PSME3, REL, MAFB, EFHC1, MARCKS, FXR1, NLRX1, FLOT1, PRG1, IER3, CCL13, CELF4,
CD163, NFKB1, POLDIP3, IL1RN, RPS6KA5, ANKH, MAPKAPK2, SSPN, ACP5, VEGFA, PTPRE, TBK1, GJB6, TRPC3, RUNX2, RELB, MPEG1, GUSB, OPTN, LPCAT2, S1PR2, HSPD1, NOX1, ID2, CLPB,
FN1, CCND2, WASH7P, WASHC1, TNFRSF12A, ALOX5, NR4A1, WASH6P, SRGAP3, VILL, CTSL, DCLK3, GAS2, GUCY2C, RAMP2, NPR1, CX3CL1, RAMP1, IGF2R, PMAIP1, IL2, FCF1, PI3, MARCO, JAK3,
MTOR, TICAM1, CSTB

Set: bone marrow-derived macrophage
Bone marrow-derived macrophages (BMM) are primary macrophage cells, derived from bone marrow cells in vitro in the presence of growth factors. (BRENDA Tissue and Enzyme Source Ontology, BTO_0004732)
